GO term: external side of plasma membrane (part 2 of 2)
Species: Mus musculus
Database: Gene Ontology annotations
Description: The leaflet of the plasma membrane that faces the extracellular side of the cell, including any protein embedded in, attached to, or peripherally associated with it.
Identifier: GO:0009897
Synonyms: external leaflet of plasma membrane; outer surface of cytoplasmic membrane
Parent terms: is a side of membrane; part of plasma membrane; part of cell surface
Child terms with annotated genes: extrinsic component of external side of plasma membrane (2); external side of apical plasma membrane (6)
Aspect: cellular component
Evidence codes: IBA biological aspect of ancestor; IDA direct assay; IEA electronic annotation; IMP mutant phenotype; ISA sequence alignment; ISO sequence orthology; ISS sequence or structural similarity; NAS non-traceable author statement

Genes annotated directly, continued:
- Il2rg: is active in, IBA | located in, IDA (part of fibroblast) PMID:8262055
- Il31ra: is active in, IBA | located in, IDA PMID:21182835
- Il4: located in, IDA PMID:19666510; IDA PMID:20399120; IDA PMID:20956546; IDA PMID:21217760; 1 more
- Il6: located in, IDA (part of submandibular gland primordium) PMID:11275690
- Il6st: is active in, IBA | located in, IDA (part of submandibular gland primordium) PMID:11275690
- Il7r: is active in, IBA | located in, IDA PMID:12714519; IDA (part of T cell) PMID:15294943; IDA (part of B cell; part of femur) PMID:15909309; IDA (part of thymocyte) PMID:18958875; 1 more
- Itga1: located in, IDA (part of CD4-positive, alpha-beta T cell) PMID:16973387; IDA (part of CD8-positive, alpha-beta T cell) PMID:16973387; IDA (part of fibroblast) PMID:9553049; ISO; 1 more
- Itga2: located in, IDA (part of lymphocyte) PMID:14707119; IDA (part of T cell) PMID:16973387; IDA (part of natural killer cell) PMID:19648922
- Itga2b: located in, IDA PMID:12900455; IDA (part of stem cell) PMID:18971422; IDA PMID:19360001; IDA PMID:20228271
- Itga3: located in, IDA (part of fibroblast) PMID:9553049
- Itga4: located in, IDA PMID:7539359; IDA (part of monocyte) PMID:8557754
- Itga5: located in, IDA (part of monocyte) PMID:8557754; IDA (part of fibroblast) PMID:9553049
- Itga6: located in, IDA PMID:19303854; IDA PMID:20103531; IDA (part of monocyte) PMID:8557754; IDA (part of fibroblast) PMID:9553049
- Itgae: located in, IDA (part of CD4-positive, alpha-beta T cell) PMID:16227984; IDA (part of T cell) PMID:16769892; IDA (part of T cell; part of spleen) PMID:19008373; IDA PMID:23034280
- Itgal (integrin alpha L): located in, IDA (part of myeloid lineage restricted progenitor cell) PMID:8043862; IDA (part of monocyte) PMID:8557754
- Itgam (integrin alpha M): located in, IDA (part of bone marrow cell) PMID:10848813; IDA (part of macrophage) PMID:12163569; IDA PMID:14609575; IDA (part of myeloid cell; part of bone marrow) PMID:15795238; 13 more
- Itgav: located in, IDA (part of monocyte) PMID:8557754; IDA (part of fibroblast) PMID:9553049
- Itgax (integrin alpha X): located in, IDA (part of myeloid dendritic cell) PMID:10648399; IDA (part of dendritic cell) PMID:12801066; IDA (part of dendritic cell) PMID:1385153; IDA PMID:14609575; 5 more
- Itgb1: located in, IDA PMID:19487454; IDA PMID:20103531; IDA (part of fibroblast) PMID:9553049
- Itgb2: is active in, IDA PMID:19299737
- Itgb3: located in, IDA PMID:12900455; IDA PMID:24029230; IDA (part of fibroblast) PMID:9553049
- Itgb6: located in, IDA (part of fibroblast) PMID:9553049
- Kcnma1: located in, IDA PMID:17303127; ISO; IEA
- Kdr: located in, IDA PMID:16455951; IDA PMID:18462699; IDA PMID:20228271
- Kit: located in, IDA (part of liver) PMID:10943842; IDA (part of mast cell) PMID:12714518; IDA PMID:12714519; IDA PMID:12900455; 11 more
- Klra1: located in, IDA (part of natural killer cell) PMID:12858173; IDA (part of natural killer cell) PMID:14607906; IDA (part of natural killer cell) PMID:14707119; IDA PMID:23610400
- Klra4: located in, IDA (part of natural killer cell) PMID:14607906; IDA (part of natural killer cell) PMID:14707119; IDA PMID:23610400
- Klra7: located in, IDA (part of natural killer cell) PMID:14607906
- Klrb1b: located in, IDA PMID:10229823; IDA PMID:10229828; IDA (part of natural killer cell) PMID:12858173
- Klrb1c: located in, IDA PMID:10229823; IDA PMID:10229828; IDA PMID:10704459; IDA (part of natural killer cell) PMID:14607906; 13 more
- Klrc1: located in, IDA PMID:14707119; IDA PMID:23610400
- Klrc2: located in, IDA PMID:14707119
- Klrc3: located in, IDA PMID:14707119
- Klrd1: located in, IDA (part of natural killer cell) PMID:14707119; IDA (part of T cell) PMID:16973387
- Klre1: located in, IDA (part of natural killer cell) PMID:14707119
- Klrk1: is active in, IBA | located in, IDA PMID:12645935; IDA PMID:14707119; IDA (part of macrophage) PMID:14764662; IDA (part of T cell) PMID:16973387; 1 more
- L1cam: located in, IDA (part of neuroblast (sensu Vertebrata)) PMID:7613634; IDA (part of granule cell) PMID:7613634; IDA (part of CD4-positive, alpha-beta T cell) PMID:8125140
- Lag3 (lymphocyte-activation gene 3): located in, IDA (part of T cell) PMID:12421911; IDA (part of natural killer cell) PMID:8602528
- Lamp1 (lysosomal-associated membrane protein 1): located in, IDA (part of CD4-positive, alpha-beta T cell) PMID:16973387; IDA (part of CD8-positive, alpha-beta T cell) PMID:16973387
- Lgals3: located in, IDA PMID:23460747
- Lilrb4a: is active in, IDA PMID:14557414; IDA PMID:17761953; IDA PMID:19966208
- Lrp1: is active in, IDA PMID:19299737
- Lrp2 (low density lipoprotein receptor-related protein 2): located in, IDA PMID:16143106; IDA PMID:20460439
- Ly6a: located in, IDA PMID:12714519; IDA (part of hematopoietic stem cell) PMID:12935903; IDA PMID:16455951; IDA (part of stem cell) PMID:18971422; 4 more
- Ly6c1: located in, IDA PMID:14609575
- Ly6g: located in, IDA (part of granulocyte) PMID:10072077; IDA PMID:10848813; IDA (part of blood cell; part of blood) PMID:10943842; IDA PMID:14609575; 6 more
- Ly6g5b: colocalizes with, IDA PMID:17008713; IBA; IEA; ISO
- Ly6g5c: colocalizes with, IDA PMID:17008713; IBA; IEA; ISO
- Ly6g6c (lymphocyte antigen 6 family member G6C): colocalizes with, IDA PMID:17008713; IBA; IEA; ISO
- Ly6g6d: colocalizes with, IDA PMID:17008713; IBA; IEA; ISO
- Ly75: located in, IDA (part of plasmacytoid dendritic cell) PMID:10648399; IDA (part of leukocyte) PMID:20709950
- Mfge8: located in, IDA PMID:12000961
- Mill1: is active in, IBA | located in, IDA PMID:16920948; IEA
- Mill2 (MHC I like leukocyte 2): is active in, IBA | located in, IDA PMID:16920948; IEA
- Ms4a1: is active in, IBA | located in, IDA (part of T cell) PMID:19723499
- Ms4a2: is active in, IBA | located in, IDA (part of mast cell) PMID:14764707; IDA PMID:2527850
- Muc16 (mucin 16): located in, IDA (part of epithelial cell; part of ovary) PMID:18637025; ISO
- Ncam1: located in, IDA PMID:17213291; IDA PMID:21708977; IDA (part of neuroblast (sensu Vertebrata)) PMID:7613634; IDA (part of granule cell) PMID:7613634; 1 more
- Neu3: located in, IDA PMID:17708748
- Nlgn1: located in, IDA PMID:20573900
- Nrg1: located in, IDA (part of muscle cell) PMID:11116142
- Nt5e: is active in, IMP PMID:28746349
- Osmr: is active in, IBA | located in, IDA PMID:21182835
- P2rx1: located in, IDA (part of smooth muscle cell; part of bladder) PMID:11570704
- P2rx7: located in, IDA (part of T cell) PMID:17286969
- P4hb: is active in, IBA; ISO | located in, IDA (part of T-helper 2 cell) PMID:21670307; IEA; ISO
- Pdcd1: is active in, IBA | located in, IDA PMID:15568026; IDA (part of T cell) PMID:23583643
- Pdgfra: located in, IDA PMID:17350578
- Pdpn: located in, IDA (part of lymph node) PMID:23180825
- Pecam1: is active in, IDA PMID:19299737; IBA | located in, IDA PMID:16455951; IDA PMID:20620994; IDA PMID:21708977; IDA PMID:24009720
- Plau: located in, NAS PMID:1689240
- Plaur: located in, NAS PMID:1689240
- Plet1 (placenta expressed transcript 1): is active in, IBA | located in, IDA PMID:22072979
- Prnd: is active in, IBA | located in, IDA PMID:10842180; IEA; ISO
- Prss8: located in, IDA PMID:16822939
- Ptprc: located in, IDA PMID:10848813; IDA (part of blood cell; part of blood) PMID:10943842; IDA PMID:11466198; IDA PMID:12714519; 43 more
- Raet1b: is active in, IBA | located in, IDA (part of T cell) PMID:12645935; IDA PMID:20166740
- Raet1c: is active in, IBA | located in, IDA PMID:20166740
- Raet1d: is active in, IBA | located in, IDA PMID:20166740
- Robo4: located in, IDA PMID:12941633
- Rorc: located in, IDA PMID:23034280
- Rs1: is active in, IBA | located in, IDA PMID:17325137; IEA; ISO
- Rtbdn: located in, IDA PMID:25542898
- S1pr1: located in, IMP (part of thymocyte) PMID:18836449
- Scart2: located in, IDA (part of gamma-delta T cell) PMID:18641307
- Scnn1a: located in, IDA PMID:17715136
- Scnn1b: located in, IDA PMID:17715136
- Scnn1g: located in, IDA PMID:17715136
- Scube1: located in, ISS; ISO
- Sdc1: located in, IDA PMID:18762567
- Sell: is active in, IBA | located in, IDA (part of T cell) PMID:10072077; IDA PMID:14609575; IDA (part of CD4-positive, alpha-beta T cell) PMID:15477346; IDA (part of CD8-positive, alpha-beta T cell) PMID:15477346; 11 more
- Selp: is active in, IBA | located in, IDA (part of heart) PMID:17114491; IDA (part of peritoneal cavity) PMID:17114491; IDA (part of lung) PMID:17114491; IDA (part of brain) PMID:17114491; 6 more
- Sema7a: is active in, IBA | located in, IDA PMID:17377534
- Siglece: located in, IDA (part of microglial cell) PMID:24227736
- Slamf1: is active in, IBA | located in, IDA (part of stem cell) PMID:18971422; IDA (part of hematopoietic stem cell) PMID:20660734; IDA PMID:23528453; IDA PMID:26095368
- Slamf7: is active in, IBA | located in, IDA PMID:19648922
- Spa17: located in, IDA (part of sperm) PMID:7578682
- Spam1: located in, IDA PMID:16925524
- Spn: is active in, IDA PMID:19299737; IBA | located in, IDA (part of blood cell; part of blood) PMID:10943842; IDA (part of lymphocyte) PMID:11380685; IDA (part of T cell) PMID:11728336; IDA (part of CD4-positive, alpha-beta T cell) PMID:14635057; 10 more
- St14: located in, IDA PMID:11567025
- Stab2: located in, ISS; ISO
- Tcn2: is active in, IDA PMID:237480
- Tcra: located in, IDA (part of T cell; part of spleen) PMID:8788039; IDA (part of T cell; part of thymus) PMID:8788039
- Tfrc: is active in, IBA | located in, IDA PMID:20424607; IDA PMID:20711497; IEA; ISO
- Tgfbr2: located in, IDA (part of CD4-positive, alpha-beta T cell) PMID:16973387; IDA (part of CD8-positive, alpha-beta T cell) PMID:16973387; IEA; ISO
- Thbd (thrombomodulin): is active in, IDA PMID:19299737
- Thy1 (thymus cell antigen 1, theta): is active in, IBA | located in, IDA PMID:10567740; IDA (part of T cell) PMID:14707049; IDA PMID:16455951; IDA PMID:17082577; 2 more
- Tlr2: located in, IDA (part of macrophage) PMID:15220916
- Tmc1: located in, IDA PMID:16455951
- Tnf: located in, IDA PMID:16282525; IDA PMID:21606376; ISO
- Tnfrsf13b: is active in, IBA | located in, IDA (part of B cell) PMID:15240667
- Tnfrsf13c: is active in, IBA | located in, IDA (part of T cell) PMID:15240667; IDA (part of T cell) PMID:15368291
- Tnfrsf14 (tumor necrosis factor receptor superfamily, member 14 (herpesvirus entry mediator)): is active in, IBA | located in, IDA (part of B cell) PMID:15568026
- Tnfrsf18: is active in, IBA | located in, IDA (part of CD4-positive, alpha-beta T cell) PMID:16227984; IDA (part of T cell) PMID:16769892
- Tnfrsf22: located in, IDA PMID:12466268; IEA
- Tnfrsf23: located in, IDA PMID:12466268; IEA
- Tnfrsf4: is active in, IBA | located in, IDA (part of CD4-positive, alpha-beta T cell) PMID:16301745; IDA (part of T cell; part of spleen) PMID:19008373
- Tnfrsf9: located in, IDA (part of CD4-positive, alpha-beta T cell) PMID:18640726; IDA (part of CD8-positive, alpha-beta T cell) PMID:18640726; IDA (part of T cell; part of spleen) PMID:19008373; IEA
- Tnfsf13: located in, IDA PMID:14729948
- Trdc: located in, IDA (part of T cell; part of intestine) PMID:8790395
- Trgv3: located in, IDA (part of T cell; part of thymus) PMID:7477352
- Trgv5: is active in, IBA | located in, IDA PMID:24069263
- Trpm8: located in, IDA PMID:17015441
- Ulbp1: located in, IDA (part of T cell) PMID:12645935
- Umodl1: located in, IDA PMID:16026467
- Vpreb1a: located in, IDA (part of femur) PMID:15909309
- Vsir: located in, IDA (part of stem cell) PMID:20042595; IDA (part of naive thymus-derived CD4-positive, alpha-beta T cell; part of lymphatic system) PMID:21383057; IDA (part of CD4-positive, alpha-beta memory T cell; part of lymphatic system) PMID:21383057; IDA (part of T cell) PMID:21768399; 3 more
- Vtcn1: is active in, IBA | located in, IDA PMID:17051145; IEA; ISO
- Vwf: located in, IDA (part of platelet) PMID:8562500

Genes annotated directly: is active in, IBA (122):
Il23r Cd248 Prlr Ccrl2 Azgp1 H2-Q7 Ly9 Hepacam Cxcr2 Fcrla Cd3d Skint7 H2-L 6030468B19Rik Clec4g Il21r Csf2rb Adam6b H2-T23 H60b Btn1a1 Ceacam5 Slamf6 Skint3 Cd84
Slamf9 Clec10a Pdcd1lg2 Skint5 H2-M2 Ccr3 Btnl6 Skint11 Cd3g Ceacam23 Crlf1 Adam21 Gfra4 Mr1 Clec2g H2-Q8 Lifr H2-T5 Ceacam3 Raet1e H2-Q6 Mpl Il4ra H2-M10.1 Ermap
Csf2rb2 Il13ra1 Vstm5 Fcgrt Lepr Btn2a2 Cx3cr1 Clec4a2 Skint1 Raet1a Cxcr1 Mog Btnl2 Fcrl5 Ccr9 Btnl12 Adam25 H2-Q10 H2-M11 Asgr1 Clec4d Clec4e Ceacam15 H2-M9 Clec2f
Clec2e Ghr Gfra2 Il11ra1 Btnl4 Ackr2 H2-M1 Btnl9 Il9r Xcr1 H2-T3 Slamf8 Skint6 Ccr8 Skint9 Btnl10 Skint4 Btnl1 H60c Clec4n Il6ra Adam20 Clec2h Ccr10 Skint10
Lrrc24 Adam26b Skint2 Asgr2 Fcrlb Adam39 Ackr4 Adam1b Cd209g Adam1a Gfral Adam34l Sele Il5ra H2-T24 Il11ra2 Clec4f Cxcr6 Skint8 Csf3r Cd207 Ackr3

Genes annotated directly: located in, ISO (33):
- Ngfr (nerve growth factor receptor (TNFR superfamily, member 16))
- Fgg (fibrinogen gamma chain)
- Plppr4 (phospholipid phosphatase related 4)
- Plg (plasminogen)
- Trpv1 (transient receptor potential cation channel, subfamily V, member 1)
- Ager (advanced glycosylation end product-specific receptor)
- Vcam1 (vascular cell adhesion molecule 1)
- Fga (fibrinogen alpha chain)
- F3 (coagulation factor III, tissue factor)
- Akp3 (alkaline phosphatase 3, intestine, not Mn requiring)
- Epha5 (Eph receptor A5)
- Tmem123 (transmembrane protein 123)
- Rnpep (arginyl aminopeptidase (aminopeptidase B))
- Krt18 (keratin 18)
- Slc1a1 (solute carrier family 1 (neuronal/epithelial high affinity glutamate transporter, system Xag), member 1)
- Muc17 (mucin 17, cell surface associated)
- Ide (insulin degrading enzyme)
- Tgfbr3 (transforming growth factor, beta receptor III)
- Aqp4 (aquaporin 4)
- Insr (insulin receptor)
- H2-Eb1 (histocompatibility 2, class II antigen E beta)
- Cd59b (CD59b antigen)
- Htr2c (5-hydroxytryptamine (serotonin) receptor 2C)
- H2-Eb2 (histocompatibility 2, class II antigen E beta2)
- Pirb (paired Ig-like receptor B)
- Gria2 (glutamate receptor, ionotropic, AMPA2 (alpha 2))
- Kcnj5 (potassium inwardly-rectifying channel, subfamily J, member 5)
- Alpi (alkaline phosphatase, intestinal)
- Gria1 (glutamate receptor, ionotropic, AMPA1 (alpha 1))
- Thbs1 (thrombospondin 1)
- Map3k5 (mitogen-activated protein kinase kinase kinase 5)
- Musk (muscle, skeletal, receptor tyrosine kinase)
- P2ry12 (purinergic receptor P2Y, G-protein coupled 12)

Genes annotated directly: is active in, IBA | located in, ISO (9):
Epor, Cd209e, Clec12b, Fcgr4, Cd209a, Cd209c, Ccr1l1, Rtn4rl2, Cd209d

Genes annotated directly: is active in, IBA | located in, IEA; ISO (7):
Ada, Atp6ap2, Ccr1, Cd163, Hfe, Tfr2, Tnfrsf11a

Genes annotated directly: located in, ISO; IEA (7):
- Agap2 (ArfGAP with GTPase domain, ankyrin repeat and PH domain 2)
- Amot (angiomotin)
- Capn2 (calpain 2)
- Ece1 (endothelin converting enzyme 1)
- Fgf8 (fibroblast growth factor 8)
- Kcnj3 (potassium inwardly-rectifying channel, subfamily J, member 3)
- Slc2a4 (solute carrier family 2 (facilitated glucose transporter), member 4)

Genes annotated directly: located in, IEA; ISO (13):
Tlr8, Fgb, Serpina5, Ace, Ca4, Ldlr, B4galt1, Mcam, Tas2r118, Tlr4, Eng, Bmpr1a, Slc4a3

Genes annotated directly: located in, ISS; IEA; ISO (4):
Enox2, Folr1, Folr2, Rtn4r

Shown not to apply (1):
- Hyal2 : located in, IDA PMID:16191204

Complexes and other annotated entities (1):
- uPA-uPAR complex: located in, NAS PMID:1689240

Further genes annotated to more specific terms (8):
Abcb1b, Abcc4, Abcg2, Apoe, Arsa, Lct, Slc38a1, Slc7a5
